Organism: Xenopus tropicalis
Source: Gene Ontology annotations
Aspect: biological process
Evidence codes: IBA biological aspect of ancestor; ISS sequence or structural similarity

Genes annotated directly (2):
- c1h12orf43 (chromosome 1 C12orf43 homolog): involved in, IBA
- hesx1 (HESX homeobox 1): acts upstream of or within, ISS

Further genes annotated to more specific terms (2):
- irx1 (iroquois homeobox 1)
- sia1 (siamois homeodomain 1)

GO term: Spemann organizer formation
Formation of the specialized region on the dorsalmost side of the embryo that acts as the main signaling center establishing the vertebrate body plan.
Identifier: GO:0060061
Synonyms: Spemann's organizer formation; Spemann-Mangold organizer formation
Parent terms: is a anatomical structure formation involved in morphogenesis; part of developmental induction
Child terms with annotated genes: Spemann organizer formation at the dorsal lip of the blastopore (2)
